Organism: Schizosaccharomyces pombe
Source: PomBase single-locus phenotype annotations

Genes whose perturbation gives this phenotype (12):
- abo1 (ATPase histone chaperone Abo1): abo1delta (deletion, Chromatin immunoprecipitation experiment) PMID:32269268
- clr4 (histone lysine H3-K9 methyltransferase (Suv39) Clr4): clr4-W31G (amino_acid_mutation, Not assayed or wild type, Chromatin immunoprecipitation experiment) PMID:28682306; clr4delta (deletion, Chromatin immunoprecipitation experiment) PMID:22990236; clr4delta (deletion, Chromatin immunoprecipitation experiment) PMID:30573453
- dcr1 (dicer): dcr1delta (deletion, Chromatin immunoprecipitation experiment) PMID:38479839
- dpb3 (DNA polymerase epsilon Dpb3): dpb3delta (deletion, Chromatin immunoprecipitation experiment) PMID:29109278
- dpb4 (DNA polymerase epsilon subunit Dpb4): dpb4delta (deletion, Chromatin immunoprecipitation experiment) PMID:29109278
- epe1 (Jmjc domain-containing protein Epe1): epe1+ (wild_type, Overexpression, Chromatin immunoprecipitation experiment) PMID:30573453; epe1delta (deletion, Chromatin immunoprecipitation experiment) PMID:27648579
- ers1 (RNA-silencing factor Ers1): ers1delta (deletion, reporter gene assay) PMID:18658154
- hht3 (histone H3 h3.3): hht3-K9M (amino_acid_mutation, Not assayed or wild type, Chromatin immunoprecipitation experiment) PMID:34010645; hht3-K9M,S10D (amino_acid_mutation, Not assayed or wild type, Chromatin immunoprecipitation experiment) PMID:27648579
- hrp3 (CHD family chromatin remodeller Hrp3): hrp3delta (deletion, Chromatin immunoprecipitation experiment) PMID:22990236
- mcm2 (MCM DNA helicase complex subunit Mcm2): mcm2-2a (amino_acid_mutation, Not assayed or wild type, Chromatin immunoprecipitation experiment) PMID:38479839
- mlo3 (RNA-binding protein Mlo3): mlo3delta (deletion, Chromatin immunoprecipitation experiment) PMID:30652128
- mrc1 (claspin): mrc1delta (deletion, Chromatin immunoprecipitation experiment) PMID:39094566

Phenotype: decreased histone H3-K9 trimethylation at centromere outer repeat during vegetative growth
A cellular process phenotype observed in the vegetative growth phase of the life cycle in which the trimethylation of lysine at position 9 of histone H3 in centromere outer repeat regions occurs to a lower extent than normal.
Identifier: FYPO:0000890
Synonyms: decreased histone H3 K9 trimethylation at centromere outer repeat during vegetative growth; decreased histone H3-K9 trimethylation at centromere otr during vegetative growth; decreased histone H3-K9 trimethylation at centromeric outer repeat region during vegetative growth; decreased histone H3K9 trimethylation at centromere outer repeat during vegetative growth; decreased histone H3K9me3 at centromere outer repeat during vegetative growth; decreased histone lysine H3 K9 trimethylation at centromere outer repeat during vegetative growth
Parent terms: is a decreased histone H3-K9 trimethylation at centromere during vegetative growth; is a abnormal histone H3-K9 trimethylation at centromere outer repeat during vegetative growth
